increased double-positive T cell number
Rattus norvegicus, Rat Genome Database, Mammalian Phenotype annotations

greater than the expected number of the subset of T cells found in the thymus that express both CD4 and CD8

Identifier: MP:0005091
Synonyms: increased CD4+CD8+ T cell count; increased CD4+CD8+ T cell numbers; increased double positive T cell number; increased double-positive T cell count; increased double-positive T cell numbers; increased double-positive T-cell numbers
Parent terms: is a abnormal double-positive T cell morphology; is a increased T cell number

Genes whose perturbation gives this phenotype (1):
- Atm (ATM serine/threonine kinase): PMID:27895165
